Organism: Homo sapiens
Source: miEAA, GO Annotations indirect mature

microRNAs (45):
- hsa-let-7a-3p
- hsa-let-7b-3p
- hsa-let-7f-1-3p
- hsa-miR-100-3p
- hsa-miR-10a-5p
- hsa-miR-10b-5p
- hsa-miR-124-3p
- hsa-miR-1260b
- hsa-miR-127-3p
- hsa-miR-1343-5p
- hsa-miR-146a-5p
- hsa-miR-146b-5p
- hsa-miR-203a-3p
- hsa-miR-206
- hsa-miR-27a-3p
- hsa-miR-27a-5p
- hsa-miR-300
- hsa-miR-3150a-3p
- hsa-miR-3175
- hsa-miR-328-3p
- hsa-miR-335-5p
- hsa-miR-381-3p
- hsa-miR-4292
- hsa-miR-4659a-3p
- hsa-miR-4659b-3p
- hsa-miR-4666a-3p
- hsa-miR-4667-5p
- hsa-miR-4700-5p
- hsa-miR-4778-3p
- hsa-miR-504-5p
- hsa-miR-511-3p
- hsa-miR-582-3p
- hsa-miR-603
- hsa-miR-6740-5p
- hsa-miR-6763-5p
- hsa-miR-6791-5p
- hsa-miR-6825-5p
- hsa-miR-6852-5p
- hsa-miR-6878-5p
- hsa-miR-7153-5p
- hsa-miR-744-5p
- hsa-miR-8089
- hsa-miR-8485
- hsa-miR-939-5p
- hsa-miR-98-3p

microRNA set: negative regulation of bone remodeling (GO:0046851)
